microRNA set: carbohydrate derivative metabolic process
Species: Mus musculus
Database: miEAA, miRPathDB GO Biological process mature

microRNAs (4):
mmu-miR-1936 mmu-miR-2861 mmu-miR-151-5p mmu-miR-133b-3p
